neonatal inflammatory skin and bowel disease 1
Caenorhabditis elegans, Alliance of Genome Resources disease annotations

An autoinflammatory disease that has material basis in homozygous mutation in the ADAM17 gene on chromosome 2p25.

Identifier: DOID:0061192
Synonyms: ADAM17-RELATED CONDITION; NISBD1
Parent terms: is a autosomal recessive disease; is a autoinflammatory disease; is a myocarditis; is a Neonatal Inflammatory Skin and Bowel Disease
Evidence codes: IEA electronic annotation

Associated genes (1):
- adm-4 (Disintegrin and metalloproteinase domain-containing protein 17 homolog): implicated via orthology, IEA based on ADAM17 (Hsa)
